# FOXK1 (forkhead box K1)

Organism: Homo sapiens
Source: ChEA3 tissue library, lung
Content: genes co-expressed with the factor in samples of this tissue

Co-expressed genes (300):
MAVS, RREB1, DNASE1, MICAL3, HNRNPA1P54, PTPRS, GPR157, HDAC4, NBPF9, GOLGA3, MNT, ARIH1, ACVR2B, ZNF26, KMT2D, AAK1, AVL9, MYO10, ZNF609, TTL, PLCE1, TNRC18, AGAP1, LETM1, IGF1R,
ZNF264, EP400, BTBD7, FEM1A, ZNF483, NOL9, TRIO, IRGQ, EHMT1, TRIM72, CDC42BPB, VPS53, SSH1, FLVCR1, AP3B2, SRGAP1, ZNF891, HERC2, TRRAP, OTUD7B, PPARA, METTL16, MORC2, PPARGC1B, TRIM41,
PRR14L, ARHGAP35, CCDC85C, PRR12, ACSF3, MDN1, EEF2K, GDPGP1, LMTK2, INTS1, SIPA1L3, KIF1B, HCFC1, METTL21A, SETD1B, MAPKAPK5, ZNF268, UBN2, TOR1AIP2, UNKL, SLC38A9, BTBD9, TULP4, ZNF320, C2CD3,
ZNF546, SLC26A1, SLC9A7, TYRO3, GTF2IP13, TIGD1, LCLAT1, HRNR, INTS6, TNRC6B, ZNF587, ZNF397, ZDHHC15, RP4-569D19.5, ZZEF1, CRPPA, MTCL2, PEX26, ZNF562, PIAS2, STXBP4, CDK13, NEDD4, CACNA1A, KCNC4,
TRAPPC12, C15orf40, CLIP1, PLEKHH1, ZBTB20, KLHDC10, ATXN3, RP11-192H23.4, USP8, MARVELD3, ZC3H4, ZNF445, NCOR2, KIF3B, RSKR, MAP3K9, EXOSC6, FRK, SLC25A16, COG8, KIAA1549, ZNF652, STRIP2, POLR1A, SFT2D2,
TEP1, ZNF527, MGA, PGBD4, PEAK1, SZT2, ZFYVE26, RNF217, AGO3, RP11-1023L17.2, BTBD7P1, PHLPP1, SLC29A4, ARID1B, CICP27, ZNF121, PCNX3, HECTD4, MMS22L, SHISA9, MYH7B, UGGT1, MTOR, CHD7, COMMD4,
PDE11A, CEBPZOS, ADNP, BBS5, ENPP1, FAM241A, MEGF8, NHLRC2, OBSCN, DYNC1H1, PCNX2, PKD1P6, HERC2P9, MYORG, FSIP2, SUZ12P1, GPLD1, DOCK7, YIPF4, ZBTB37, NR2C2, KIAA1328, NOPCHAP1, ARID1A, KPNA5,
NUTM2D, SLC35E3, SH2D3A, HTT, ZNF8, SBF2, LARP1, DLG5, ZNF70, RP11-958N24.1, RPGRIP1L, CACNA1D, WDR72, PKD1, ZNF493, SACK1F, ZNF506, SHROOM1, ATP9B, SEC16A, PARD6B, OPA3, CCDC125, ARHGEF12, NPFFR1,
RASEF, STARD9, ZNF618, SRD5A1, EPN1, DNAJC10, TMEM106B, STK35, KLHL30, KIAA0930, CNKSR3, SAMD4B, CYP3A5, RNASE10, FBXL20, PDZD8, ST3GAL2, CPSF2, RAD51D, UGT1A1, SULT1B1, BRF1, DDI2, MS4A4E, SNX27,
BEND3, TCEANC2, HUWE1, SPECC1, KMT2B, PLEKHA5, AGO2, SLC60A2, RBM22P2, ABCC9, SETD7, ADAMTSL3, GUSBP9, TBC1D8B, ELK4, KIAA1958, MIPOL1, REV3L, SCD5, ACOT11, KAT7, NAALADL2, AP1M1, GK5, SFXN5,
EP400P1, TAF4, ZNF419, PSG2, EFR3B, SDC3, AC000367.1, HOOK3, FLNB, TIMM50, APBA1, ZNF333, SMCR8, HIC2, PUS7L, SMAD2, CYB5R5, SLITRK4, TAF8, ARID3A, BMPR1A, ZSWIM1, RP11-10O17.1, ZNF621, CNR2,
INTU, RPS6KA5, YY1, C4orf36, CAPN15, AMER3, TUBGCP4, RP11-307A17.2, KCNB1, WDPCP, ZNF780A, MRTFB, TMEM45A, IREB2, BLOC1S6, C6orf132, PCDH9, FBXL17, FAM234B, BCL9L, PRDM11, NEGR1, ERVW-1, PLEC, INO80C
